Organism: Homo sapiens
Source: SignatureDB (Staudt laboratory)

Genes (183):
- AICDA
- CRYBG1
- ANLN
- CENPS
- ARHGAP11A
- ARHGAP19
- ARRDC3
- ASF1A
- ASPM
- AURKA
- AURKB
- BCL7A
- BIRC5
- BPGM
- BRWD1
- BUB1
- BUB1B
- TSPOAP1
- CALM3
- KNL1
- CCDC18
- SPDL1
- CCM2
- CCNA2
- CCNB1
- CCNB2
- CCND3
- CCNF
- CCNG2
- ACKR4
- CDC20
- CDC25B
- CDC25C
- CDC27
- CDCA2
- CDCA3
- CDCA8
- CDK1
- CDKL1
- XTBD1
- CDKN3
- CEBPG
- CENPA
- CENPE
- CENPF
- CENPL
- CNTRL
- CEP135
- CEP55
- CEP70
- CEP76
- CIT
- CKAP2
- CKAP2L
- CKAP5
- CLASP2
- CTDSPL2
- CTNNAL1
- CXCR4
- DBF4
- DCAF12
- DEPDC1B
- DHFR
- DLGAP5
- DNASE1
- ECT2
- EIF2AK3
- ERI2
- ESCO2
- ESPL1
- FAM107B
- PIMREG
- FAM81A
- SACK1D
- FOXP1
- G2E3
- GAS2L3
- GCSAM
- GFOD1
- GKAP1
- GMFG
- GNAZ
- GPSM2
- GTSE1
- H1-10
- H2AZ2
- H2AX
- H2BC4
- HJURP
- HMGB3
- HMMR
- HP1BP3
- HSPA2
- HYLS1
- IFT57
- INCENP
- KCTD9
- KIF11
- KIF18A
- KIF18B
- KIF20A
- KIF20B
- KIF23
- KIF2C
- KIFC1
- KLF6
- KPNA2
- LIG4
- LIN9
- LPP
- LRWD1
- MAD2L1
- MARCHF1
- MKI67
- MND1
- PALS1
- MYBL1
- NBR1
- NCAPD2
- NCAPG
- NCAPH
- NDC80
- NDE1
- NEK2
- NEURL1B
- NFYB
- NUF2
- NUSAP1
- OAZ2
- OIP5
- PHF3
- PIF1
- PKP4
- PLK1
- POC1A
- POLA1
- POLH
- PRC1
- PSIP1
- PSRC1
- PYHIN1
- RACGAP1
- RAP1GAP2
- RASSF6
- RBM38
- RDM1
- RELL1
- RERE
- RHOH
- RNF26
- RRM2B
- SGO1
- SGO2
- SHCBP1
- SKA1
- SLX4
- SMARCA4
- SPAG5
- SPC24
- SUV39H1
- SYNE2
- TACC3
- TAX1BP3
- TCEA1
- TCF3
- TGFBR1
- TMED6
- TOP1
- TOP2A
- TPX2
- TRAF5
- TRAM2
- TROAP
- TTK
- TUBB4B
- UBE2C
- UBE2G1
- UBE2J1
- UBE2S
- DNAI4
- GET1
- XKRX
- YPEL3

Gene set: CB 1P33 UP
